GO term: IMP salvage
Species: Canis lupus familiaris
Database: Gene Ontology annotations
Description: Any process which produces inosine monophosphate from derivatives of it, without de novo synthesis.
Identifier: GO:0032264
Parent terms: is a IMP biosynthetic process; is a purine ribonucleotide salvage
Aspect: biological process
Evidence codes: IBA biological aspect of ancestor; IEA electronic annotation

Genes annotated directly (2):
- A0A8I3NBQ2: involved in, IBA; IEA
- HPRT1 (hypoxanthine phosphoribosyltransferase 1): involved in, IEA; IBA

Genes annotated directly: involved in, IEA (5):
AMPD3, AMPD1, APRT, AMPD2, PRTFDC1
